Cell type: Nuclear cardiomyocyte, Heart
Species: Mus musculus
Database: CellMarker 2.0
Cell Ontology: CL:0000746
Papers: Control of p21Cip by BRCA1-associated protein is critical for cardiomyocyte cell cycle progression and survival. Cardiovascular research 2019 (PMID 31286143)
Tissue: Heart
Condition: normal

Marker genes (2):
- Mki67 (antigen identified by monoclonal antibody Ki 67): reported as Ki-67; experiment (PMID 31286143)
- PCM-1: experiment (PMID 31286143)
